microcephaly 5, primary, autosomal recessive
Homo sapiens, GenCC gene-disease validity submissions

Identifier: MONDO:0012106

Genes (1):
- ASPM (assembly factor for spindle microtubules): strong (autosomal recessive, Labcorp Genetics (formerly Invitae)) PMID:19028728 PMID:20823249; definitive (autosomal recessive, G2P) PMID:12355089; strong (autosomal recessive, PanelApp Australia) PMID:29243349
